microRNA set: Ovarian Neoplasms
Species: Homo sapiens
Database: miEAA, miRWalk Diseases mature

microRNAs (42):
- hsa-let-7a-5p
- hsa-let-7c-3p
- hsa-let-7c-5p
- hsa-let-7d-5p
- hsa-let-7f-5p
- hsa-let-7g-3p
- hsa-let-7g-5p
- hsa-miR-101-3p
- hsa-miR-122-5p
- hsa-miR-125a-5p
- hsa-miR-130a-3p
- hsa-miR-138-5p
- hsa-miR-140-5p
- hsa-miR-141-3p
- hsa-miR-143-3p
- hsa-miR-146a-5p
- hsa-miR-146b-3p
- hsa-miR-147a
- hsa-miR-15a-5p
- hsa-miR-16-5p
- hsa-miR-182-5p
- hsa-miR-185-5p
- hsa-miR-191-5p
- hsa-miR-196a-5p
- hsa-miR-199a-5p
- hsa-miR-200a-3p
- hsa-miR-200b-3p
- hsa-miR-200c-3p
- hsa-miR-204-5p
- hsa-miR-212-3p
- hsa-miR-214-3p
- hsa-miR-22-3p
- hsa-miR-224-5p
- hsa-miR-376a-3p
- hsa-miR-376a-5p
- hsa-miR-376b-3p
- hsa-miR-376c-3p
- hsa-miR-412-3p
- hsa-miR-429
- hsa-miR-516a-5p
- hsa-miR-9-5p
- hsa-miR-93-5p
